# Med24 (mediator complex subunit 24)

Organism: Mus musculus
Source: ChIP-Atlas target genes
Method: ChIP-seq peaks within 1 kb of the transcription start site, averaged over public experiments; at most 1,000 genes are listed

Genes ranked by mean peak score (1000):
Tti2 Eapp Poldip3 Alyref2 Rdm1 Grcc10 Npas4 Slc15a1 Gid8 Dido1 Gtf3c6 Tex14 Dynlt2a2 Dynlt2a3 Jund Lrp6 Fubp3 Tcte3 Ermardl1 Ermardl2 H4f16 Vstm2l Ermard Triml2 Rtbdn
Rbpj Gsta4 Pla2g4e Tada3 Arpc4 Dnah1 Eif4e1b H2bc4 H2ac6 Gprin1 Cd38 Cnpy1 Fis1 Lactb2 Stk38 Erdr1x Tex19.1 U2surp Cltc Hmga1b Hmga1 Zyg11a Slc39a14 Mobp Cacng2
Fbxo15 Rif1 Pole4 H3f3b Rbm14 Gm21992 Cfap92 H4c14 Polr2a Mapk1ip1l Akap19 Etv1 Nfu1 Top3a Smcr8 Zfp42 Egr1 S100a3 Dhx32 Cldn4 Spag9 Ptprn Sde2 Mymx Ptp4a1
Znrf1 Tomm20 Slc3a2 Txnip Itgb1 Mllt6 Snai3 Tbrg1 Tjp2 Fos Sf3b3 Cog4 Rerg H3c15 H3c14 H2ac19 H2ac18 Lsm4 Abcg2 Stat3 Ddit3 Ubb H3c6 Cox20 Amt
Prdx1 Gpx1 Chek1 Slc6a16 Odc1 Ubr5 Upp1 Ddx5 Cep95 Trp53 S100a10 Mtf2 Mib2 Bach1 H3c13 H2bc18 Xrn2 H4c12 Snx10 Kdm5a Scrt1 Abi2 H4c3 Trim71 Ier2
Ctnna1 Srebf1 Sun1 Rps12 Zfp868 Mtmr12 Srsf7 Rps20 Ncoa7 Ptma Smg5 H2bc24 H2bc23 H2ac24 H2ac23 Zswim7 Ttc19 Mapk4 Spp1 H4c9 Gjc1 Txnrd1 Trmt44 Sertad1 Ptp4a2
Sbno2 Pou2f1 Ist1 Hnrnpf Glra1 Cavin1 Hspe1 Hspd1 Slc25a1 Mroh6 Hsp90aa1 Golga7b Ccdc194 Fignl1 Rtn4 Rbm25 Xkr7 Klf4 Nedd4 Pcbp1 Unk Ippk Sfi1 Brd2 H1f3
Sema4b Etfrf1 Dnai7 Atg10 Magi1 Nyx Gdf3 Isca1 Mcl1 Celsr3 Cripto Iqsec3 H4c17 H4c18 Chit1 Sntb2 Rfx1 Raf1 Etfbkmt Ywhag Kat6a Tspan9 Fbxl3 Rpe Mme
Xpnpep3 St13 Ppp1r10 Mrps18b Epha2 Cbx7 Cfap20 Zwilch Ubald1 Rpl4 Myo10 Anxa7 Ctnnb1 Ccni 2010109A12Rik Cyfip1 Slx1b Gm14393 Topors Tzmp1 Gabpb2 Fbxw10 Nfyc Kat8 Lrrc8d
Dnaja1 Zkscan17 Pcif1 Avl9 H1f2 Stk40 Caprin2 Rpf1 Coq10b Vasp Ahi1 Lpp Gcnt2 Irgm1 Trim6 Gjb3 Lypd11 Cops3 Malsu1 Tbce Agk Mettl25 Ccdc59 Setd5 Smarca5
Rac1 Atf4 Klf10 Actg1 Rsrc2 Pemt Kntc1 Trex1 Oga Rpl32 Dclk1 Klhl24 Ckap2 Matcap1 Wdr1 Dynll1 Bola2 Arl15 Klhl21 Hjurp A730008H23Rik C87436 Rnf125 Gsr Nfkbiz
Mt2 Ints13 Fgfr1op2 Fmc1 Vmn2r12 H2bc12 H2ac12 Ddx59 H4c6 Ercc1 Ap1g1 Zscan18 Stk38l Lrrc2 Dusp6 Kdm3a Cd63 Gtf3c5 Trap1 Mat2a Raly Slc25a45 Mt1 H3f3a Faf1
Cdkn2aip Trmo Pabpc4 Atxn7l2 Dstn Seh1l Hemk2 H4c11 H3c7 H2bc9 Tppp3 H4c4 2200002D01Rik Alg8 Tango6 Gls Rps8 Psma3 Pou5f1 Acyp2 Dhx9 Oxnad1 Gm1096 Dph3 Pabpc1
Wrap53 Oplah Eif1 Rps3a1 Otub1 Spry4 Mbd3 Phc1 Tomt Lamtor1 Zfp866 Ncapd2 Mrpl51 Gpr19 Schip1 Ptprz1 Cops7a Fam168b Cops8 Pla2g1b Klf3 Slc2a3 Egr2 Dmtn Tlnrd1
Mesd Gpcpd1 Srp19 Chrac1 Adnp Epc1 Creb5 Gm1070 Mageb3 Ctdspl2 Slc7a3 Mief1 Hk2 Slco5a1 Kcmf1 Hmgb2 Wsb2 Msh6 Ccm2 Skap2 Plec Dyrk3 Zzz3 Lipe Riok2
Dusp1 Ascc3 Khdrbs1 Cmklr2 Uspl1 H3c10 H2bc13 H2ac13 Srek1 Cdk12 Lmnb1 Amotl2 H2bc8 H2ac8 Csrnp1 Nfat5 Rps28 Ndufa7 Nubp1 1700008O03Rik Cluh Birc6 Prpsap2 Zfp655 H2bc21
H2ac21 H2ac20 Actb Zfp628 Qars1 Prrc2a Nras Dhps H2bc15 H2ac15 Zmym6 Tmem150a Csnk1a1 Sirt1 Anapc11 Alyref Avpi1 H4c8 Tatdn3 Nsl1 Pyurf Zfat Smad7 Dynlt4 Btbd19
Rock2 Zfp317 Bclaf1 Tagln2 Letmd1 Zbtb37 Vdac1 Nudt1 Nucleolin Maff Thap1 Cst3 Map10 Nop58 Lmna Arhgap11a Phf10 Rpl3 Rab7 Qtman Arih2 Bcl6 Vegfc Hnrnpa2b1 Fam32a
Cbx3 Kbtbd2 Ect2 Camta1 Lrrc8e Nr1d1 Dlgap3 Qrich1 Emp3 Ppp2cb Gtf2b Tubb4b Gnpnat1 Zbtb2 Myl12a Mthfd2 Wdr4 Tbrg4 Set Pomp Osr2 H2ax Cyb5r4 Thoc1 Mrps28
1700102P08Rik Homer3 Gsn Ywhaz Slc35f2 Actn4 Rps7 Mcu Spry2 Cep63 Anapc13 Fosb Sinhcaf Cenpu Kmt2a Gtf2f1 Rpl13 Ddx39a Specc1 Tmem129 Tacc3 Rbm39 Rpl26 Hdx Srsf2
Mfsd11 Sod1 Tasor Opa3 Irs2 Slc12a2 Hsp90ab1 Golm2 Kbtbd7 Taf4 Slc16a9 H2bc6 H1f4 Gtf2a1 Usp38 Eno1 Urgcp Smc6 Gen1 Mpdu1 Map2k7 Taf1d Brpf1 Bkgd Zfp658
Ccdc9 Tmem209 Ssmem1 Notch2 Slc16a6 Arsg Krr1 Upf3a Naa50 Frg2f1 Foxj3 Atp6v1a Pim1 Rpl7a Med22 Serinc3 Srsf1 Sumo3 Washc2 Tvp23b Ncaph2 Lmf2 B230219D22Rik Tut7 Hps5
Gtf2h1 Wdr41 Ssbp1 Rnpc3 Spg7 Zkscan1 Zfp341 Mageb16 Hmgxb4 Marchf8 Mphosph9 Mtrfr Tbc1d9 Elp5 Ctdnep1 Setdb1 Lrriq4 Lrrc34 Rraga Rpl18a Xpo1 Irag2 Fam107b Phf5a Akap10
Aco2 Tsc1 Polr3b Kxd1 Klhdc2 Pradc1 Cpsf4l Cct7 Zfp335 Spin1 Ube2n Hscb Hexim2 Chek2 Pyroxd1 Sh2d4b Zfp408 Usp48 Btbd8 Myadm Rheb Gtf2a2 Vdac3 Snrnp27 Srxn1
Pkm Herpud1 Zfp532 Xrcc5 H1f5 Calm3 Neurod4 Nol12 Ftl1 Shoc2 Bbip1 Spem3 Tsc22d1 Shisa5 Parp16 Eif4a1 Mob1a Gtf2e2 Shroom2 Cln3 Tmem131l Rundc3a Gmeb2 Smarcad1 Dynlt1b
Fabp3 Kpna2 Tgif2 Tcf3 Sdhc Mpz Itfg2 Ubac2 Nt5dc3 Yeats4 Setx Mtg1 H2ac25 Hmgn1 Sugp2 Armc6 Slc16a5 Aspscr1 Ulk2 Slc25a15 Zbtb35 Wdr45 Rps2 Ndufaf3 Ldlr
Srd5a3 Mideas Calm1 Zfp869 Zfp24 Nabp1 Dhrs7b Rmnd1 Dcph1 Braf Tob1 Ctdsp2 Btg1 Hnrnpm Supt4a Leprotl1 Trim59 Fblim1 Atad2 Pes1 Pura Midn Hdac4 Gm45871 Rrn3
Dtnb Gmnn Pet117 Kat14 Elk4 Alkbh5 Ifrd1 Fus Ercc6l2 Lcmt2 Mapda Vim Zfp719 Zfp553 Vat1 Hdac2 Calr Ubxn4 Uqcc6 Rps26 Dusp16 Cdip1 Cdc5l Ddx39b Pak1ip1
Cyp1b1 Ubtd1 Mms19 Dcaf15 Drg2 Thumpd3 Pak2 Zfp438 Hnrnpa3 Barhl1 Pih1d1 Aldh16a1 Cnih4 Atp13a1 Rtf2 Dync2i2 Rbl1 Sowahb Rpl10 Lpar2 Ube2q1 Clcn4 Luc7l2 Krtdap Dedd
Tpt1 Sfxn2 Iws1 Arl3 Pipox Psmd5 Atp5mc3 Mrpl52 Mob4 Zyx Chd9 Atp5mj Fubp1 Dnajb4 Btaf1 Ubxn8 Nppb Sst Puf60 Trmt2a Ranbp1 Tpk1 Atp5mc2 Uckl1 Rpia
Ccdc126 Zfp119a Fancc Rps14 Nup62 Il4i1b Atf5 Poli Rsl24d1 Zfp143 Rrp36 Ppp3cb Anp32e Spg11 Dek Nqo1 Lrrc61 Sack1g Picalm Ubxn1 Lsm6 Hnrnpa1 Ensa Cbx5 Mapk8ip2
Adnp2 Hes1 Dot1l Arrdc2 Zbtb40 Mios Arid3b Phf7 Hspa8 Bap1 Washc4 Slc9a1 Mrps35 Dnajb12 Stmn1 Dguok Hbp1 Pigl Ncor1 Med28 Cfl1 Smim30 Trpv3 Ccnl1 Hspa9
Eloc Micos10 Hmox1 Asxl1 Wwc2 Rmp64 Ezh2 Trappc2b Tank Slbp Shmt1 Hnrnph1 AW549877 Tbc1d2 Uba2 Sphk2 Rpl18 Chmp3 Stmp1 Ccn2 Ankrd35 Pnp Nsun6 Arl5b Gatad2a
Mrpl48 Polb Rpl12 Myl6b Lrsam1 Egln2 Zc3hc1 Srcap Sdha Ccdc127 Dzip3 Cip2a Gm2237 Tmsb10 Mrpl12 Snrnp70 Mtif2 Irf1 Hmgn2 Myh10 Kmt2d Rmi1 Hnrnpk Arap2 A4galt
Ergic2 Wdfy2 Septin7 Noct A2m Sptbn1 Snx5 Mgme1 Arf1 Mak16 Sirt6 Fasn Ankrd24 Rsrp1 Mrps33 Rpl5 Ing5 Gapdh Mrpl54 Nars1 Clptm1l Micu2 G2e3 Coa7 Edrf1
Cd2bp2 Map2k2 Ssbp4 Rybp Rab11fip1 Anp32b Stt3b Tbc1d14 Mrpl21 Ighmbp2 Tmem250 Tmed7 Nrf1 Eif1a Atp2b1 Gosr1 Srsf4 Plekhf2 Glul Erf Tfrc Zfp1 Vps26c Odad4 Cox18
Ttk Klhl34 Capn10 Sumo2 Tmx3 Pla2g7 Ube4b Rab6a F8a Rps3 Mbtps1 Tfam B3gnt5 Snrpd1 Ptcd3 Polr1a Dohh Tusc3 Lamp1 Med23 Gfpt1 Eef1akmt2 Rnf44 Acp6 Prdm10
Rnf7 Ptrhd1 Laptm4a Gm33989 Cenpo Akt2 Zcchc3 Cap1 6820408C15Rik Rab11b Map4k4 Spata33 Chmp1a Timm44 Sfswap Pip4p2 Endov Rpl10a Ldhb Tbck Ptpn2 Ino80c Aimp1 Snrpg Nagk
C2cd5 Smarca4 St3gal5 Fam168a Ankrd55 Ahnak Socs3 Sgk1 Nudt15 Champ1 Tmem39b Ramac Srsf5 Palld Hint3 AU041133 Zfp963 Cecr2 Rbm8a Pank4 Zfp286 Ube2i Rack1 Kmt2e Zfp959
Zfp119b St3gal2 Psme3 Phb2 Emg1 Zfp617 Map3k12 Usp37 Pdk4 Cse1l Cnot9 Znfx1 Actr3 Ap1m1 Arid4a Gatad2b Hmox2 Timp1 Cep41 Bcl7b Aars1 Adissp Zfp809 Slc25a4 Thbs3
